Organism: Mus musculus
Source: miEAA, miRPathDB GO Biological process mature

microRNAs (13):
mmu-miR-34b-3p, mmu-miR-532-5p, mmu-miR-466n-3p, mmu-miR-1191b-3p, mmu-miR-501-5p, mmu-miR-148b-3p, mmu-miR-3080-3p, mmu-miR-7650-3p, mmu-miR-1960, mmu-miR-133b-3p, mmu-miR-152-3p, mmu-miR-1901, mmu-miR-669m-3p

microRNA set: animal organ development
